GO term: TIM22 mitochondrial import inner membrane insertion complex
Species: Candida albicans SC5314
Database: Gene Ontology annotations
Description: A multi-subunit complex embedded in the mitochondrial inner membrane that mediates the inner membrane insertion of multi-transmembrane spanning proteins that contain internal targeting elements. In yeast cells, TIM22 is a 300-kDa complex, consisting of four membrane integral subunits, Tim22, Tim54, Tim18 and Sdh3, and a peripheral chaperone complex consisting of the small TIM proteins, Tim9-Tim10-Tim12.
Identifier: GO:0042721
Synonyms: mitochondrial inner membrane protein insertion complex; Tim22 complex
Parent terms: is a inner mitochondrial membrane protein complex
Aspect: cellular component
Evidence codes: IBA biological aspect of ancestor

Genes annotated directly (3):
- TIM10 (protein transporter): part of, IBA
- TIM12 (Tim12p): part of, IBA
- TIM22 (translocation channel protein): part of, IBA
